Organism: Homo sapiens
Source: Human Protein Atlas

Genes (501):
- IGLV7-46: (group enriched, 82.7 nTPM)
- CLEC20A: (group enriched, 10.8 nTPM)
- IGLL5: (group enriched, 619.6 nTPM)
- CD79B: (group enriched, 1488.8 nTPM)
- IGHV3-43: (group enriched, 39.2 nTPM)
- IGLV3-27: (group enriched, 371.2 nTPM)
- CDHR3: (immune cell enhanced, 2.9 nTPM)
- PALS2: (immune cell enhanced, 8.3 nTPM)
- IGHV4-4: (group enriched, 31.4 nTPM)
- KCNH8: (immune cell enhanced, 1.4 nTPM)
- PRICKLE1 (prickle planar cell polarity protein 1): (immune cell enhanced, 11.6 nTPM)
- DIPK1B: (group enriched, 2.8 nTPM)
- SPRY1: (immune cell enhanced, 61.4 nTPM)
- CDCA7L: (immune cell enhanced, 125.0 nTPM)
- ESAM (endothelial cell adhesion molecule): (immune cell enhanced, 7.5 nTPM)
- POU2AF1 (POU class 2 homeobox associating factor 1): (group enriched, 24.1 nTPM)
- MARCHF3: (immune cell enhanced, 12.1 nTPM)
- RHOQ: (group enriched, 2.4 nTPM)
- CD40: (immune cell enhanced, 123.7 nTPM)
- IGKJ4: (group enriched, 27786.4 nTPM)
- CTSH: (group enriched, 56.3 nTPM)
- RLN2: (group enriched, 1.4 nTPM)
- IGLV5-48 (immunoglobulin lambda variable 5-48 (non-functional)): (group enriched, 6.8 nTPM)
- IGHV1OR21-1: (group enriched, 1.7 nTPM)
- PTPRK: (group enriched, 2.9 nTPM)
- AK8: (group enriched, 5.0 nTPM)
- IGHV4-61 (immunoglobulin heavy variable 4-61): (group enriched, 25.6 nTPM)
- IGHV3-11: (group enriched, 45.9 nTPM)
- LIMS2: (immune cell enhanced, 22.6 nTPM)
- CNN3: (immune cell enhanced, 10.6 nTPM)
- PLA2G2D (phospholipase A2 group IID): (group enriched, 3.7 nTPM)
- TSPAN33: (immune cell enhanced, 1.3 nTPM)
- IGKV1-17: (group enriched, 82.7 nTPM)
- ARL4D: (group enriched, 36.3 nTPM)
- IGLV3-25: (group enriched, 799.3 nTPM)
- TBXA2R: (immune cell enhanced, 11.1 nTPM)
- IGKJ3 (immunoglobulin kappa joining 3): (group enriched, 7168.1 nTPM)
- IGLV3-10: (group enriched, 316.8 nTPM)
- IGLV1-36: (group enriched, 86.2 nTPM)
- ELL3: (group enriched, 17.0 nTPM)
- CCR6: (group enriched, 73.4 nTPM)
- IGHV3-23: (group enriched, 338.3 nTPM)
- IGKV1OR2-108: (group enriched, 12.3 nTPM)
- TREML2: (immune cell enhanced, 23.3 nTPM)
- BTN1A1: (immune cell enhanced, 1.9 nTPM)
- ZNF860: (group enriched, 5.3 nTPM)
- SCN3A (sodium voltage-gated channel alpha subunit 3): (group enriched, 15.4 nTPM)
- CCR9 (C-C motif chemokine receptor 9): (group enriched, 15.7 nTPM)
- CYGB: (immune cell enhanced, 2.2 nTPM)
- IGHV1-24: (immune cell enhanced, 2.8 nTPM)
- WNT16: (group enriched, 15.5 nTPM)
- SYBU: (group enriched, 3.2 nTPM)
- CYB5R2: (group enriched, 2.8 nTPM)
- SOWAHD: (immune cell enhanced, 11.8 nTPM)
- IGF1: (immune cell enhanced, 2.4 nTPM)
- VPREB3 (V-set pre-B cell surrogate light chain 3): (group enriched, 807.5 nTPM)
- MACROD2: (group enriched, 11.8 nTPM)
- IGLV7-43: (group enriched, 54.5 nTPM)
- CEP295NL: (group enriched, 4.4 nTPM)
- IGKV2D-28: (group enriched, 2094.9 nTPM)
- PLEKHG7: (group enriched, 1.6 nTPM)
- HIP1R: (immune cell enhanced, 10.6 nTPM)
- PLAAT2: (group enriched, 8.3 nTPM)
- JADE3: (immune cell enhanced, 1.3 nTPM)
- COBLL1: (group enriched, 9.5 nTPM)
- BANK1 (B cell scaffold protein with ankyrin repeats 1): (group enriched, 254.2 nTPM)
- H4C13: (immune cell enhanced, 2.7 nTPM)
- IGHV7-4-1: (group enriched, 13.6 nTPM)
- WASF1: (group enriched, 4.2 nTPM)
- TMT1B: (group enriched, 1.7 nTPM)
- CNFN (cornifelin): (group enriched, 70.6 nTPM)
- VPREB1: (group enriched, 5.3 nTPM)
- IGLV6-57: (group enriched, 294.1 nTPM)
- TNFRSF17: (group enriched, 109.1 nTPM)
- LARGE1: (immune cell enhanced, 1.2 nTPM)
- PDE7B (phosphodiesterase 7B): (immune cell enhanced, 1.3 nTPM)
- ZNF318: (immune cell enhanced, 2.1 nTPM)
- FAM111B: (immune cell enhanced, 2.6 nTPM)
- PNOC: (group enriched, 261.7 nTPM)
- IGHV3-48: (group enriched, 97.9 nTPM)
- ZNF285: (immune cell enhanced, 4.1 nTPM)
- IGKV1-5: (group enriched, 866.9 nTPM)
- GLYATL1B: (immune cell enhanced, 1.5 nTPM)
- SGCE: (group enriched, 6.7 nTPM)
- GNG7: (group enriched, 50.3 nTPM)
- IGKV1D-42: (group enriched, 1.6 nTPM)
- IGHV1-3: (group enriched, 27.9 nTPM)
- IGHD3-9: (group enriched, 33.3 nTPM)
- IGHD3-22: (immune cell enriched, 48.4 nTPM)
- NT5E: (immune cell enhanced, 33.1 nTPM)
- TRBJ2-2P: (group enriched, 1403.5 nTPM)
- H2AC12: (immune cell enhanced, 11.9 nTPM)
- RUBCNL: (group enriched, 156.3 nTPM)
- IGKV1D-13: (group enriched, 333.8 nTPM)
- IGKV2-28: (immune cell enriched, 41.1 nTPM)
- IGLJ5: (group enriched, 14.3 nTPM)
- STX7: (group enriched, 107.2 nTPM)
- IGKV2D-26: (group enriched, 27.3 nTPM)
- BUB1B: (immune cell enhanced, 1.1 nTPM)
- CCDC106: (immune cell enhanced, 9.6 nTPM)
- SEMA4B: (group enriched, 15.0 nTPM)
- ID3: (immune cell enhanced, 307.8 nTPM)
- H2BC26: (immune cell enhanced, 2.1 nTPM)
- KRTCAP3: (group enriched, 6.5 nTPM)
- PDF: (immune cell enhanced, 4.1 nTPM)
- TEX9: (group enriched, 8.5 nTPM)
- PPFIBP1: (immune cell enhanced, 2.7 nTPM)
- IGKV2D-29: (group enriched, 487.7 nTPM)
- FCRL1: (group enriched, 68.3 nTPM)
- TUBB3: (immune cell enriched, 2.5 nTPM)
- CD81: (group enriched, 137.6 nTPM)
- JSRP1: (immune cell enriched, 2.7 nTPM)
- DSP: (immune cell enriched, 2.3 nTPM)
- HLA-DOA: (immune cell enhanced, 21.1 nTPM)
- AC233755.2: (group enriched, 34.5 nTPM)
- IGKV1-27: (group enriched, 186.6 nTPM)
- IGKV1-33: (group enriched, 427.7 nTPM)
- SIT1: (group enriched, 193.3 nTPM)
- AKAP6: (immune cell enriched, 3.4 nTPM)
- ENSG00000288841: (immune cell enhanced, 3.1 nTPM)
- IGKV3D-7: (group enriched, 4.4 nTPM)
- IGHV2-70: (group enriched, 23.5 nTPM)
- GPRC5D: (group enriched, 4.9 nTPM)
- PKIG: (group enriched, 378.7 nTPM)
- KHDRBS2: (group enriched, 6.9 nTPM)
- SNX2: (immune cell enhanced, 290.2 nTPM)
- CR2: (group enriched, 20.5 nTPM)
- SOX5: (group enriched, 1.3 nTPM)
- BLNK: (group enriched, 94.9 nTPM)
- IL7: (immune cell enhanced, 8.8 nTPM)
- KLHL14: (group enriched, 7.3 nTPM)
- ENSG00000278263: (group enriched, 7.8 nTPM)
- PARM1: (group enriched, 5.6 nTPM)
- FBXO10: (group enriched, 1.3 nTPM)
- TSPAN13: (immune cell enhanced, 99.9 nTPM)
- CHAD (chondroadherin): (group enriched, 8.1 nTPM)
- P2RX5: (group enriched, 85.6 nTPM)
- PALM2AKAP2: (immune cell enhanced, 10.3 nTPM)
- TAL2: (group enriched, 7.3 nTPM)
- IGHV3OR16-17: (group enriched, 2.6 nTPM)
- AIM2: (group enriched, 64.9 nTPM)
- IL23A: (group enriched, 21.6 nTPM)
- IGHJ1 (immunoglobulin heavy joining 1): (group enriched, 181.7 nTPM)
- IGHV1-69D: (group enriched, 435.3 nTPM)
- TEAD2: (group enriched, 2.7 nTPM)
- ENO2: (group enriched, 4.5 nTPM)
- CD74: (group enriched, 28192.5 nTPM)
- ZNF821: (group enriched, 13.5 nTPM)
- IGKV1D-16: (group enriched, 121.3 nTPM)
- RASGRP3: (group enriched, 15.1 nTPM)
- JUP: (group enriched, 11.7 nTPM)
- IGHV1-58: (group enriched, 12.8 nTPM)
- IL4R: (immune cell enhanced, 77.1 nTPM)
- IGKV1D-12: (group enriched, 12.3 nTPM)
- AC141272.1: (group enriched, 8.7 nTPM)
- IGHV3-64D: (group enriched, 18.8 nTPM)
- IGKV1-6: (group enriched, 86.4 nTPM)
- FADS3 (fatty acid desaturase 3): (immune cell enhanced, 8.8 nTPM)
- C8orf89: (group enriched, 4.8 nTPM)
- KCNG1: (immune cell enriched, 7.1 nTPM)
- CD86: (group enriched, 28.7 nTPM)
- QRSL1 (glutaminyl-tRNA amidotransferase subunit QRSL1): (group enriched, 71.2 nTPM)
- HS3ST1: (group enriched, 26.7 nTPM)
- IGKV6-21: (group enriched, 9.9 nTPM)
- ENSG00000281179: (immune cell enhanced, 112.0 nTPM)
- CRIP2: (group enriched, 111.0 nTPM)
- CPNE5: (group enriched, 26.9 nTPM)
- IGLJ6: (group enriched, 38.4 nTPM)
- IGHV4-30-2: (group enriched, 19.4 nTPM)
- JCHAIN: (group enriched, 2578.5 nTPM)
- ASMT: (immune cell enhanced, 2.1 nTPM)
- DYNC2I2: (group enriched, 53.2 nTPM)
- IGLV2-33: (group enriched, 1.9 nTPM)
- ABO (ABO, alpha 1-3-N-acetylgalactosaminyltransferase and alpha 1-3-galactosyltransferase): (immune cell enhanced, 2.1 nTPM)
- CAPG: (group enriched, 520.3 nTPM)
- SNX29: (immune cell enhanced, 22.3 nTPM)
- IGLC2 (immunoglobulin lambda constant 2): (group enriched, 10729.1 nTPM)
- HDGFL2: (immune cell enhanced, 5.7 nTPM)
- PDLIM1: (group enriched, 213.9 nTPM)
- CD19: (group enriched, 172.5 nTPM)
- YBX3: (immune cell enhanced, 6.5 nTPM)
- IGKV1D-43: (group enriched, 17.1 nTPM)
- IGHA1 (immunoglobulin heavy constant alpha 1): (group enriched, 1123.4 nTPM)
- FGD2: (group enriched, 19.1 nTPM)
- ANK1: (immune cell enhanced, 7.8 nTPM)
- IGLV1-47: (group enriched, 824.7 nTPM)
- FNDC11: (group enriched, 3.3 nTPM)
- SGO1: (group enriched, 9.0 nTPM)
- TCL1B: (group enriched, 11.8 nTPM)
- NIBAN3: (group enriched, 52.3 nTPM)
- MARCHF1: (group enriched, 35.9 nTPM)
- CD1A: (group enriched, 5.3 nTPM)
- NEIL1: (group enriched, 6.7 nTPM)
- IGHD3-3: (immune cell enriched, 62.1 nTPM)
- CORO2B: (immune cell enhanced, 1.2 nTPM)
- FCRL3: (immune cell enhanced, 35.4 nTPM)
- RALGPS2 (Ral GEF with PH domain and SH3 binding motif 2): (group enriched, 23.9 nTPM)
- IGHD3-16: (immune cell enriched, 27.0 nTPM)
- IGLJ7: (group enriched, 372.7 nTPM)
- GCOM1: (immune cell enhanced, 1.4 nTPM)
- IGHD: (group enriched, 464.1 nTPM)
- IGKV3D-15: (group enriched, 156.7 nTPM)
- MEF2C: (group enriched, 188.5 nTPM)
- IGLV10-54: (group enriched, 35.1 nTPM)
- BEND5: (group enriched, 8.1 nTPM)
- CD22: (group enriched, 120.7 nTPM)
- WDFY4: (group enriched, 20.9 nTPM)
- TXNDC5: (group enriched, 6.9 nTPM)
- CABYR: (group enriched, 5.4 nTPM)
- FGFBP3: (immune cell enhanced, 1.7 nTPM)
- STEAP1B: (group enriched, 4.9 nTPM)
- IGLV4-69: (group enriched, 225.3 nTPM)
- CRACR2B: (group enriched, 3.0 nTPM)
- TNFRSF13B: (group enriched, 52.1 nTPM)
- IGKV4-1: (group enriched, 3092.7 nTPM)
- IGHV1-2: (group enriched, 348.4 nTPM)
- LRRC75A: (immune cell enhanced, 1.9 nTPM)
- PLPP3: (group enriched, 2.3 nTPM)
- GPR17: (immune cell enriched, 1.9 nTPM)
- AKAP19: (group enriched, 2.9 nTPM)
- PNPLA7: (immune cell enhanced, 1.0 nTPM)
- IGKV2D-24 (immunoglobulin kappa variable 2D-24 (non-functional)): (group enriched, 2.7 nTPM)
- GSDME: (group enriched, 8.4 nTPM)
- IGHD2-2: (immune cell enhanced, 3.0 nTPM)
- PMEPA1: (group enriched, 6.3 nTPM)
- IGHV3-49: (group enriched, 42.4 nTPM)
- COL19A1: (group enriched, 32.0 nTPM)
- GATM: (group enriched, 5.4 nTPM)
- TMT1A: (group enriched, 34.1 nTPM)
- IGHM: (group enriched, 6750.1 nTPM)
- IGLV4-60: (group enriched, 49.2 nTPM)
- ZNF667: (immune cell enhanced, 3.0 nTPM)
- ZNF608: (immune cell enhanced, 1.5 nTPM)
- IGKV1D-39: (group enriched, 736.4 nTPM)
- IGLV3-16: (group enriched, 122.0 nTPM)
- CD24: (group enriched, 39.9 nTPM)
- MOB3B: (immune cell enhanced, 2.9 nTPM)
- SWAP70: (immune cell enhanced, 84.7 nTPM)
- PPP1R14A: (group enriched, 285.6 nTPM)
- TLR10: (group enriched, 24.1 nTPM)
- CCN2: (immune cell enriched, 8.1 nTPM)
- XKRX: (group enriched, 1.9 nTPM)
- ARHGAP24: (group enriched, 36.9 nTPM)
- EBI3: (group enriched, 14.8 nTPM)
- IGHV6-1: (immune cell enriched, 20.0 nTPM)
- IGKV6D-21: (group enriched, 16.6 nTPM)
- IGKV1-37: (group enriched, 28.3 nTPM)
- IGLV2-11: (group enriched, 855.5 nTPM)
- SLC2A5 (solute carrier family 2 member 5): (immune cell enriched, 23.3 nTPM)
- IGKV6D-41: (group enriched, 4.9 nTPM)
- MOXD1: (group enriched, 1.7 nTPM)
- IGHG4: (group enriched, 74.3 nTPM)
- APPL1: (immune cell enhanced, 28.4 nTPM)
- DBNDD1: (immune cell enriched, 12.9 nTPM)
- C12orf42: (immune cell enhanced, 5.3 nTPM)
- SDR16C5: (group enriched, 2.3 nTPM)
- ADAM19 (ADAM metallopeptidase domain 19): (group enriched, 53.7 nTPM)
- IGHA2: (group enriched, 124.8 nTPM)
- SYK: (group enriched, 58.6 nTPM)
- IGHV7-81 (immunoglobulin heavy variable 7-81 (non-functional)): (group enriched, 4.0 nTPM)
- SSPN: (group enriched, 17.1 nTPM)
- IGHV2-70D: (group enriched, 3.8 nTPM)
- TCF4: (group enriched, 147.6 nTPM)
- IGKV2D-30: (group enriched, 164.2 nTPM)
- CELSR1 (cadherin EGF LAG seven-pass G-type receptor 1): (group enriched, 1.9 nTPM)
- IGHJ2: (group enriched, 13.1 nTPM)
- APBB2: (immune cell enriched, 5.5 nTPM)
- SEL1L3 (SEL1L family member 3): (group enriched, 42.0 nTPM)
- IGLV5-37: (group enriched, 7.0 nTPM)
- GRK3: (group enriched, 2.8 nTPM)
- IGKV1-39: (group enriched, 941.5 nTPM)
- PLA2G4B: (immune cell enhanced, 1.5 nTPM)
- ORAI2: (group enriched, 11.4 nTPM)
- IGHV3-30: (group enriched, 137.2 nTPM)
- IGHV3-7: (group enriched, 108.1 nTPM)
- IGKV1-9: (group enriched, 299.3 nTPM)
- AUTS2: (immune cell enhanced, 9.3 nTPM)
- IGLC1: (group enriched, 5907.8 nTPM)
- IGKV3-15: (group enriched, 1663.0 nTPM)
- IGHD3-10: (immune cell enriched, 5.4 nTPM)
- CD200: (group enriched, 83.8 nTPM)
- ZBTB16: (group enriched, 10.8 nTPM)
- TFEC: (group enriched, 2.5 nTPM)
- IGHV4-28: (group enriched, 12.5 nTPM)
- IGKV3D-20: (group enriched, 99.4 nTPM)
- ZNF711: (immune cell enhanced, 1.3 nTPM)
- SLC38A11: (group enriched, 3.8 nTPM)
- RASGEF1B: (group enriched, 12.4 nTPM)
- IGHV1-69-2: (group enriched, 5.5 nTPM)
- SYN3: (immune cell enhanced, 3.2 nTPM)
- SCIMP: (group enriched, 124.7 nTPM)
- BIRC3 (baculoviral IAP repeat containing 3): (immune cell enhanced, 160.8 nTPM)
- IGKV5-2: (group enriched, 17.4 nTPM)
- IGHV1OR15-1: (immune cell enhanced, 112.0 nTPM)
- IGLV8-61: (group enriched, 534.4 nTPM)
- IGHV5-10-1: (group enriched, 67.0 nTPM)
- IL6 (interleukin 6): (group enriched, 5.2 nTPM)
- LOC728743: (group enriched, 6.1 nTPM)
- FAM177B: (group enriched, 50.3 nTPM)
- IGLV2-14: (group enriched, 2675.2 nTPM)
- SETBP1: (immune cell enhanced, 2.9 nTPM)
- DOP1B: (immune cell enhanced, 5.7 nTPM)
- KYNU: (group enriched, 51.6 nTPM)
- CEP70: (group enriched, 1.4 nTPM)
- IGHV3-33 (immunoglobulin heavy variable 3-33): (group enriched, 365.8 nTPM)
- GNG8: (immune cell enhanced, 5.4 nTPM)
- IGHV4-39: (immune cell enhanced, 1.7 nTPM)
- CD72: (group enriched, 413.2 nTPM)
- CATSPER3: (immune cell enhanced, 1.7 nTPM)
- FAM47E: (immune cell enhanced, 1.3 nTPM)
- IGLV2-18: (group enriched, 127.9 nTPM)
- HSPA12A: (group enriched, 1.8 nTPM)
- IGKV1-12: (group enriched, 165.1 nTPM)
- SH2B2: (immune cell enhanced, 2.9 nTPM)
- DEGS2: (group enriched, 6.9 nTPM)
- IGHG3: (group enriched, 65.4 nTPM)
- EPHA4: (group enriched, 1.2 nTPM)
- KCNIP2: (immune cell enhanced, 1.5 nTPM)
- IGLV5-52: (group enriched, 10.3 nTPM)
- IGKV1D-8: (group enriched, 31.9 nTPM)
- AICDA: (immune cell enhanced, 2.1 nTPM)
- TFEB: (group enriched, 22.7 nTPM)
- TCL1A: (group enriched, 2165.4 nTPM)
- PAX5: (group enriched, 26.2 nTPM)
- IGHV3OR16-9: (group enriched, 6.9 nTPM)
- IGLV3-12: (group enriched, 6.8 nTPM)
- SLC26A4: (immune cell enriched, 1.0 nTPM)
- C1orf115 (chromosome 1 open reading frame 115): (immune cell enhanced, 1.0 nTPM)
- IGLV1-44: (group enriched, 853.6 nTPM)
- IGLV3-22: (group enriched, 7.8 nTPM)
- IGHV3-20: (group enriched, 19.9 nTPM)
- IGHV3-13: (group enriched, 19.7 nTPM)
- COCH: (group enriched, 17.8 nTPM)
- KMO: (group enriched, 42.2 nTPM)
- ENSG00000285947: (group enriched, 18.4 nTPM)
- IGHD2-8: (immune cell enriched, 3.2 nTPM)
- MYZAP (myocardial zonula adherens protein): (immune cell enhanced, 3.4 nTPM)
- DOK7 (docking protein 7): (group enriched, 2.3 nTPM)
- IGHV2-5: (group enriched, 67.6 nTPM)
- GPT2 (glutamic--pyruvic transaminase 2): (immune cell enhanced, 1.0 nTPM)
- ADAMTS6: (immune cell enhanced, 1.3 nTPM)
- CYB561A3: (group enriched, 387.5 nTPM)
- RIPOR1: (group enriched, 9.5 nTPM)
- GRAMD1C: (group enriched, 3.0 nTPM)
- GPR55: (immune cell enhanced, 1.9 nTPM)
- FCRLA: (group enriched, 342.8 nTPM)
- FCRL2: (group enriched, 18.5 nTPM)
- KLK1: (group enriched, 4.0 nTPM)
- IGLV3-21 (immunoglobulin lambda variable 3-21): (group enriched, 225.5 nTPM)
- IGKV1D-17: (group enriched, 4.1 nTPM)
- BIN1: (group enriched, 181.9 nTPM)
- IGKV3-7: (group enriched, 24.5 nTPM)
- IGKV1D-37: (group enriched, 29.2 nTPM)
- IGLV5-45: (group enriched, 1.1 nTPM)
- IL12A: (immune cell enhanced, 2.2 nTPM)
- IGLV1-50: (group enriched, 2.9 nTPM)
- NOTCH2NLA: (group enriched, 44.2 nTPM)
- IGLV3-9: (group enriched, 170.3 nTPM)
- TNFRSF13C: (group enriched, 28.8 nTPM)
- TNS3: (group enriched, 1.8 nTPM)
- FCER2: (group enriched, 497.3 nTPM)
- UGT8: (group enriched, 10.7 nTPM)
- CXXC5: (group enriched, 97.1 nTPM)
- GPM6A (glycoprotein M6A): (group enriched, 16.7 nTPM)
- ENSG00000291303: (immune cell enhanced, 1.2 nTPM)
- MS4A1: (group enriched, 630.0 nTPM)
- CD180: (immune cell enhanced, 79.2 nTPM)
- PIK3C2B: (immune cell enhanced, 1.7 nTPM)
- IGHJ6: (group enriched, 111.0 nTPM)
- E2F5: (group enriched, 8.9 nTPM)
- TRBJ2-3: (group enriched, 1432.5 nTPM)
- CNTNAP2: (immune cell enhanced, 2.5 nTPM)
- IGKC: (group enriched, 35339.2 nTPM)
- KRTAP4-12: (immune cell enhanced, 1.0 nTPM)
- IGLV9-49: (group enriched, 88.6 nTPM)
- SYT1: (immune cell enhanced, 2.8 nTPM)
- SYT17: (group enriched, 19.0 nTPM)
- IGKJ2: (group enriched, 20711.8 nTPM)
- SGCA: (group enriched, 2.8 nTPM)
- GNG3: (group enriched, 17.2 nTPM)
- IGKJ5: (group enriched, 8763.4 nTPM)
- ADAM28: (immune cell enhanced, 87.4 nTPM)
- HTR3A: (group enriched, 13.9 nTPM)
- CLEC2D: (group enriched, 128.1 nTPM)
- IGLV3-19: (group enriched, 506.4 nTPM)
- OSBPL10: (group enriched, 6.8 nTPM)
- IGHV3-53: (group enriched, 52.9 nTPM)
- THRB: (group enriched, 2.3 nTPM)
- BCL11A: (group enriched, 417.5 nTPM)
- IGLV3-1: (group enriched, 1045.8 nTPM)
- SYNPO: (immune cell enhanced, 1.0 nTPM)
- HLA-DPA1: (group enriched, 800.1 nTPM)
- TSHR: (group enriched, 1.7 nTPM)
- EBF1 (EBF transcription factor 1): (group enriched, 10.2 nTPM)
- IGKV1-16: (group enriched, 113.5 nTPM)
- LCN8: (group enriched, 8.2 nTPM)
- POF1B: (group enriched, 2.2 nTPM)
- LARGE2: (immune cell enhanced, 2.1 nTPM)
- IGLV1-51: (group enriched, 179.3 nTPM)
- NIPAL4 (NIPA like domain containing 4): (group enriched, 4.9 nTPM)
- SNX22: (group enriched, 6.1 nTPM)
- IGHJ4: (group enriched, 2632.7 nTPM)
- PVRIG: (group enriched, 155.3 nTPM)
- LTBP3: (group enriched, 44.7 nTPM)
- HHEX: (group enriched, 66.0 nTPM)
- LOC102723407: (group enriched, 260.3 nTPM)
- IGHV4-59: (group enriched, 77.5 nTPM)
- N4BP3: (group enriched, 1.6 nTPM)
- ABCB4: (group enriched, 8.2 nTPM)
- ZDHHC19: (group enriched, 2.4 nTPM)
- NPHP1: (immune cell enhanced, 1.5 nTPM)
- CLIC4: (immune cell enhanced, 11.9 nTPM)
- IGHV3-73 (immunoglobulin heavy variable 3-73): (group enriched, 43.3 nTPM)
- LIX1: (immune cell enhanced, 2.2 nTPM)
- IGKV2-40: (group enriched, 5.1 nTPM)
- SERHL2: (group enriched, 9.0 nTPM)
- ZNF300: (immune cell enhanced, 1.3 nTPM)
- FAM3C: (group enriched, 20.1 nTPM)
- IGLC3: (group enriched, 6162.3 nTPM)
- IGKV3D-11: (group enriched, 147.2 nTPM)
- KCNK7: (group enriched, 2.2 nTPM)
- LBH: (group enriched, 123.3 nTPM)
- BCAS4: (immune cell enhanced, 106.4 nTPM)
- AFF3: (group enriched, 44.1 nTPM)
- TSPAN3: (group enriched, 490.1 nTPM)
- INKA1: (group enriched, 64.7 nTPM)
- BTLA: (group enriched, 96.8 nTPM)
- IGLJ3 (immunoglobulin lambda joining 3): (group enriched, 1150.4 nTPM)
- LCN10: (group enriched, 6.4 nTPM)
- IGHV3-38: (group enriched, 1.5 nTPM)
- PCDH9: (group enriched, 17.3 nTPM)
- DENND5B (DENN domain containing 5B): (immune cell enhanced, 1.6 nTPM)
- MAGED4: (immune cell enhanced, 8.3 nTPM)
- HLA-DQB1: (group enriched, 171.4 nTPM)
- SLC25A42: (group enriched, 3.2 nTPM)
- RAB30: (group enriched, 55.3 nTPM)
- HRK: (group enriched, 3.9 nTPM)
- MYO7B: (immune cell enhanced, 5.9 nTPM)
- FRMD4A: (immune cell enhanced, 2.3 nTPM)
- CD79A: (group enriched, 1462.8 nTPM)
- IGKV2D-40: (group enriched, 95.2 nTPM)
- CLEC17A: (group enriched, 43.0 nTPM)
- LY9: (group enriched, 53.0 nTPM)
- CDK14: (group enriched, 4.8 nTPM)
- IGKV2-30: (group enriched, 326.0 nTPM)
- SPIB: (group enriched, 261.6 nTPM)
- IGLJ1: (group enriched, 11.1 nTPM)
- DIP2C: (immune cell enhanced, 1.0 nTPM)
- IGHJ3: (group enriched, 35.9 nTPM)
- ANXA2R: (group enriched, 33.0 nTPM)
- GPAT2: (immune cell enhanced, 4.1 nTPM)
- IGLV4-3: (group enriched, 7.8 nTPM)
- UGT2B17: (group enriched, 15.2 nTPM)
- SOBP: (immune cell enhanced, 1.3 nTPM)
- IGKV3-11: (group enriched, 1408.8 nTPM)
- PLPP5: (group enriched, 307.0 nTPM)
- FCRL5 (Fc receptor like 5): (group enriched, 14.2 nTPM)
- CIITA (class II major histocompatibility complex transactivator): (group enriched, 51.1 nTPM)
- IGLL1: (group enriched, 14.9 nTPM)
- STAP1: (immune cell enhanced, 108.3 nTPM)
- LMBRD1 (LMBR1 domain containing 1): (immune cell enhanced, 21.2 nTPM)
- IGHD2-15: (immune cell enriched, 39.7 nTPM)
- TRIO: (immune cell enhanced, 1.4 nTPM)
- IRF4: (group enriched, 11.1 nTPM)
- IGLV2-8: (group enriched, 2116.3 nTPM)
- KCNA3: (group enriched, 2.6 nTPM)
- USP6NL: (group enriched, 4.0 nTPM)
- HLA-DMA: (group enriched, 6.4 nTPM)
- CNR2: (group enriched, 27.9 nTPM)
- PYCR3: (immune cell enhanced, 4.8 nTPM)
- IGLV1-40: (group enriched, 580.6 nTPM)
- PAWR: (group enriched, 2.8 nTPM)
- PIK3AP1: (group enriched, 44.6 nTPM)
- BCL7A: (group enriched, 2.1 nTPM)
- MYL2: (group enriched, 1.2 nTPM)
- CLCN4: (group enriched, 2.6 nTPM)
- IGKV1-8: (group enriched, 137.1 nTPM)
- KREMEN2: (immune cell enhanced, 1.3 nTPM)
- IGLJ2: (group enriched, 871.4 nTPM)
- HLA-DOB: (group enriched, 259.2 nTPM)
- HLA-DRA: (group enriched, 419.5 nTPM)
- EHD3: (group enriched, 5.6 nTPM)
- CXCR5: (group enriched, 92.5 nTPM)
- IGHG2: (group enriched, 128.5 nTPM)
- CCDC24: (group enriched, 2.3 nTPM)
- IFNLR1: (group enriched, 5.9 nTPM)
- STK33: (group enriched, 2.0 nTPM)
- IGKJ1: (group enriched, 32246.9 nTPM)
- ZBED2: (immune cell enhanced, 2.1 nTPM)
- BLK: (group enriched, 118.0 nTPM)
- UTS2B: (group enriched, 1.8 nTPM)
- UBE2E2: (group enriched, 40.3 nTPM)
- IGKV3-20: (group enriched, 1229.8 nTPM)
- CHL1: (group enriched, 3.8 nTPM)
- PLEKHG1: (group enriched, 21.7 nTPM)
- H4C4 (H4 clustered histone 4): (immune cell enriched, 3.5 nTPM)
- IGLV2-23: (group enriched, 2618.1 nTPM)
- BACH2: (immune cell enhanced, 4.8 nTPM)
- IGKV3OR2-268: (group enriched, 79.4 nTPM)
- IGLC7: (group enriched, 134.9 nTPM)
- SNX25: (immune cell enhanced, 1.0 nTPM)

Gene class: Elevated expression in naive B-cell (blood cell)
